Organism: Homo sapiens
Source: Enrichr library Rummagene transcription factors
Set type: gene sets mined from supplementary tables of open-access papers
Resource: https://rummagene.com/

Genes (14):
- SLC2A14 (solute carrier family 2 member 14)
- DDX21 (DExD-box helicase 21)
- IARS1 (isoleucyl-tRNA synthetase 1)
- PLK2 (polo like kinase 2)
- DUSP1 (dual specificity phosphatase 1)
- SLC2A3 (solute carrier family 2 member 3)
- NFKBIA (NFKB inhibitor alpha)
- AMMECR1L (AMMECR1 like)
- STC1 (stanniocalcin 1)
- MCMBP (minichromosome maintenance complex binding protein)
- GEMIN4 (gem nuclear organelle associated protein 4)
- DUSP5 (dual specificity phosphatase 5)
- RHOB (ras homolog family member B)
- MIDN (midnolin)

Set: PMC10363146-41598 2023 38681 MOESM1 ESM.pdf-1-JUNB JUNB
Study: PMC10363146
